combined oxidative phosphorylation deficiency 26
Rattus norvegicus, Alliance of Genome Resources disease annotations

A combined oxidative phosphorylation deficiency that has material basis in homozygous or compound heterozygous mutation in the TRMT5 gene on chromosome 14q23.1.

Identifier: DOID:0111490
Synonyms: COMBINED OXIDATIVE PHOSPHORYLATION DEFECT TYPE 26; COXPD26; peripheral neuropathy with variable spasticity, exercise intolerance, and developmental delay; PNSED; TRMT5-RELATED CONDITION
Parent terms: is a autosomal recessive disease; is a combined oxidative phosphorylation deficiency
Evidence codes: IEA electronic annotation

Associated genes (1):
- Trmt5 (tRNA methyltransferase 5): implicated via orthology, IEA based on TRMT5 (Hsa)
